Set: neuron projection morphogenesis (GO:0048812)
Species: Caenorhabditis elegans
Database: WormEnrichr library GO Biological Process AutoRIF Predicted zscore
Set type: genes predicted for the term from their co-expression with genes already linked to it

Genes (200):
F14B8.5, magi-1, madd-2, F28E10.1, jph-1, K09F5.6, rga-2, dex-1, cdh-1, Y64G10A.7, unc-44, vab-3, syd-9, egl-44, slo-1, aat-3, rpm-1, F54E4.3, bug-1, chd-7, ptp-3, hbl-1, rga-9, gpb-1, cdh-3,
Y67D8C.9, jac-1, zfp-1, unc-16, agr-1, unc-112, unc-5, W06H8.6, tub-2, clec-78, mab-20, pac-1, crb-1, miz-1, fmi-1, inx-1, atgp-1, egl-46, hlb-1, inx-5, rrc-1, lad-2, C35E7.4, gid-2, ctbp-1,
set-19, rsf-1, F47G4.4, mig-15, deb-1, C06B8.7, spv-1, blmp-1, F52G3.1, R03H10.2, frm-3, dnbp-1, C02B10.3, unc-82, Y75B8A.6, syg-2, sup-12, jnk-1, acy-3, mig-6, gldi-9, ebax-1, che-3, klc-2, ajm-1,
nlr-1, Y39G10AR.11, toe-4, unc-6, afd-1, F43B10.1, lrp-2, gei-8, cbp-1, bam-2, syg-1, ttx-1, plx-2, rbc-1, Y43F8C.3, lron-11, nab-1, ddr-2, exc-7, frm-2, rig-3, gogo-1, hst-3.2, lin-17, fln-2,
toca-1, C11E4.6, asd-2, F11D5.1, ttyh-1, osg-1, egl-30, wdr-62, T28D6.4, F53B3.3, F42C5.9, alg-1, F07C6.4, F32B5.7, W01C8.5, ldb-1, ptp-1, unc-33, kpc-1, clc-8, acy-1, W03G11.4, lrk-1, unc-53, dep-1,
dip-2, tmc-2, max-1, zfh-2, myrf-2, sax-3, mig-38, F46H5.4, ten-1, hda-4, sma-9, dlg-1, fmil-1, unc-73, frm-5.1, F14B4.1, syd-1, vab-10, F26F12.3, syd-2, apl-1, rig-1, unc-36, tln-1, mig-10,
shn-1, F54C8.6, unc-68, sad-1, egl-19, dys-1, zag-1, din-1, chts-1, tol-1, jmjd-3.1, ptrn-1, daf-19, unc-83, ddr-1, hum-4, cdh-9, ZK287.1, nrx-1, sup-37, attf-4, let-526, ephx-1, aex-3, F25F8.1,
ceh-6, F33G12.6, spc-1, lgl-1, plc-1, uig-1, apa-2, ncam-1, mpz-1, lrch-1, grdn-1, scd-1, igcm-1, B0198.3, wdfy-3, unc-2, sma-1, unc-70, zoo-1, lin-59, ltd-1, F10G8.8, cfi-1, tag-278, ncx-3
